# palmitoyl-(protein) hydrolase activity

Organism: Caenorhabditis elegans
Source: Gene Ontology annotations
Aspect: molecular function
Evidence codes: IBA biological aspect of ancestor; IDA direct assay; IEA electronic annotation; ISS sequence or structural similarity

Catalysis of the reaction: palmitoyl-protein + H2O = palmitate + protein.

Genes annotated directly (3):
- aho-3 (Alpha/beta hydrolase domain-containing protein aho-3): enables, IEA; ISS; IBA
- ppt-1 (Palmitoyl-protein thioesterase 1): enables, IDA PMID:15672447; IEA; IBA
- ath-1 (palmitoyl-protein hydrolase): enables, IEA; IBA

Genes annotated directly: enables, IBA (5):
- C50B6.9 (Serine aminopeptidase S33 domain-containing protein)
- F01D5.7 (Serine aminopeptidase S33 domain-containing protein)
- F01D5.8 (Serine aminopeptidase S33 domain-containing protein)
- Y41E3.18 (Serine aminopeptidase S33 domain-containing protein)
- Y71G12A.4 (AB hydrolase-1 domain-containing protein)

Identifier: GO:0008474
Synonyms: palmitoyl-protein hydrolase activity; palmitoyl-protein thioesterase activity; palmitoyl-protein thiolesterase activity
Parent terms: is a thiolester hydrolase activity; is a palmitoyl hydrolase activity; is a catalytic activity, acting on a protein
